PRKAR2A
Homo sapiens, Harmonizome dataset NURSA Protein-Protein Interactions

protein kinase, cAMP-dependent, regulatory, type II, alpha. cAMP is a signaling molecule important for a variety of cellular functions. cAMP exerts its effects by activating the cAMP-dependent protein kinase, which transduces the signal through phosphorylation of different target proteins. The inactive kinase holoenzyme is a tetramer composed of two regulatory and two catalytic subunits. cAMP causes the dissociation of the inactive holoenzyme into a dimer of regulatory subunits bound to four cAMP and two free monomeric catalytic subunits. Four different regulatory subunits and three catalytic subunits have been identified in humans. The protein encoded by this gene is one of the regulatory subunits. This subunit can be phosphorylated by the activated catalytic subunit. It may interact with various A-kinase anchoring proteins and determine the subcellular localization of cAMP-dependent protein kinase. This subunit has been shown to regulate protein transport from endosomes to the Golgi apparatus and further to the endoplasmic reticulum (ER). [provided by RefSeq, Jul 2008] (NCBI Entrez Gene Database, 5576)

Link: http://www.ncbi.nlm.nih.gov/gene/5576
Set type: interacting protein
Association: protein-protein associations by co-occurrence of proteins in complexes recovered using IP-MS
Measurement: protein complex by immuno-precipitation followed by mass spectrometry

Genes (2):
- CDK5RAP2 (CDK5 regulatory subunit associated protein 2)
- GSTP1 (glutathione S-transferase pi 1)
